SYNE2
Homo sapiens, Harmonizome dataset Pathway Commons Protein-Protein Interactions

spectrin repeat containing, nuclear envelope 2. The protein encoded by this gene is a nuclear outer membrane protein that binds cytoplasmic F-actin. This binding tethers the nucleus to the cytoskeleton and aids in the maintenance of the structural integrity of the nucleus. Several transcript variants encoding different isoforms have been found for this gene. [provided by RefSeq, Mar 2009] (NCBI Entrez Gene Database, 23224)

Link: http://www.ncbi.nlm.nih.gov/gene/23224
Set type: interacting protein
Association: protein-protein associations from low-throughput or high-throughput protein-protein interaction data
Measurement: association by data aggregation

Genes (648):
ABI1, ABL2, ABR, ACAP2, ACIN1, ACOT11, ACTC1, ACTN4, ADAM10, ADNP, ADRM1, AGK, AGPS, AHNAK, AHSA1, AIDA, AIFM1, AIP, AKAP8, AKAP8L, AKT1S1, ANKRD11, ANXA1, ANXA11, ANXA2,
ANXA3, ANXA4, ANXA5, ANXA6, ANXA7, ANXA9, AP1G1, AP1M2, AP2A1, AP2B1, AP3D1, APPL1, ARAF, ARAP1, ARCN1, ARF1, ARF4, ARHGAP35, ARHGAP8, ARHGEF10L, ARL1, ARL2, ARL6IP1, ARL8A, ASAH1,
ASPSCR1, ATAD2, ATG2B, ATG3, ATG4B, ATG5, ATG7, ATM, ATP2A3, ATP6V0C, ATP6V0D1, ATP6V1A, ATP6V1B2, ATP6V1C1, ATP6V1C2, ATP6V1D, ATP6V1E1, ATP6V1G1, ATP6V1H, AURKB, BAG2, BAZ1A, BAZ1B, BCAP29, BCAP31,
BCCIP, BCLAF1, BDH1, BET1, BIN1, BLOC1S5, BLOC1S6, BRAP, CAB39, CACYBP, CAD, CADPS2, CALM1, CALR, CALU, CANX, CASK, CCDC50, CCND1, CCT3, CCT4, CDC37, CDC42, CDC42BPB, CDC5L,
CDIPT, CDK1, CDK11A, CDK4, CDK5, CEBPZ, CENPV, CFL1, CHD3, CHD4, CHMP1A, CHMP1B, CHMP2A, CHMP5, CHORDC1, CHP1, CHUK, CISD2, CKAP5, CLPB, CLTA, CLTC, CNN2, CNPY3, COG3,
COG4, COMMD3, COPB1, COPB2, COPE, COPG1, COPS7A, COPZ1, CPNE1, CPNE3, CPT1A, CSNK1A1, CSNK2A2, CTNNB1, CTNND1, CTTN, CUL1, DCTN2, DCTN3, DDX20, DDX27, DGKK, DGKQ, DIAPH1, DICER1,
DIDO1, DKC1, DNAJA1, DNAJA2, DNAJA3, DNAJB1, DNAJB11, DNAJB2, DNAJB6, DNAJC7, DNM2, DNMBP, DNTTIP2, DOCK1, DOCK5, DOCK6, DST, DUSP3, DYNC1H1, DYNC1I2, DYNC1LI2, EBNA1BP2, ECSIT, EHD1, EHD4,
EIF2B1, EIF2B2, EIF2B3, EIF2B4, EIF2B5, EIF2D, ELMO3, EPB41L2, EPHA2, EPS8, EPS8L2, EPS8L3, ERCC4, ERGIC1, ERGIC3, ERLIN1, ERLIN2, ETV5, EXOC1, EXOC2, EXOC3, EXOC4, EXOC5, EXOC6, EXOC7,
EXOC8, FBXW4, FER, FGD4, FKBP4, FKBP5, FKBPL, FLNB, FLOT1, FNBP1L, FRMPD3, GAA, GABARAP, GABARAPL1, GBF1, GCFC2, GCN1, GDI2, GEMIN2, GEMIN4, GIGYF2, GLMN, GLYR1, GNA11, GNAI1,
GNAI2, GNAI3, GNAS, GNB1, GOLIM4, GOLPH3, GOPC, GOSR1, GOSR2, GPRC5A, GRB2, GRIPAP1, GSK3B, H1-10, H3C2, HCFC1, HDAC11, HEATR1, HGS, HHIP, HJURP, HLA-C, HNRNPM, HOOK1, HSD17B12,
HSP90AA1, HSP90AB1, HSPA1B, HTT, HUWE1, IGF2BP3, IK, IKBKB, IKBKG, IKZF1, ILKAP, IPCEF1, IQGAP1, IQGAP2, IQGAP3, IST1, JAK1, KDM1A, KIF1A, KIF20B, KIF2A, KIF4A, KIF5B, KIFC1, KLC1,
KLC2, KLC4, KRT4, LAMP1, LGMN, LGR5, LIN7C, LMO7, LRCH4, LRP10, MAD2L1, MAIP1, MAP2K3, MAP2K4, MAPK1, MAPK14, MAPK3, MAPK7, MAPK8, MAPK8IP2, MAPK8IP3, MAPKAPK3, MAPRE1, MARK2, MCCC2,
MCM2, MDN1, MLF2, MOSPD2, MRPL58, MSH6, MTOR, MVP, MYCBP2, MYH9, MYO7B, MYOF, NAPG, NCAPG, NDUFA10, NDUFB9, NIBAN2, NOP2, NOP56, NRAS, NRBP1, NSF, NSMCE3, NUDC, NUP133,
NUP153, NUP50, NUP85, NUP93, NUP98, OBI1, OSBP, OSBPL10, PAGR1, PAXBP1, PDCD11, PDCD4, PDCD6, PDCD6IP, PDS5A, PDS5B, PES1, PGAM5, PHB1, PHB2, PHIP, PIK3C2B, PIK3R1, PIN1, PITPNA,
PITPNB, PKN2, PLA2G4A, PLA2G4B, PLEC, PLEK2, PLEKHA2, PLEKHA5, PLEKHA7, PLEKHF2, PLEKHG3, PLEKHH1, PLIN3, PLS1, PML, PNN, POLR2A, POLR2B, PPAN, PPID, PPM1A, PPP1CA, PPP1CB, PPP1R7, PPP1R9B,
PPP2CA, PPP4R3A, PPP5C, PPP6R1, PPP6R3, PRAF2, PRKAB1, PRKAG1, PRKAR2A, PRKCD, PRKDC, PRPF6, PSEN1, PTK2, PTP4A1, PTPN1, RAB10, RAB11B, RAB13, RAB14, RAB17, RAB18, RAB19, RAB1A, RAB21,
RAB23, RAB2A, RAB33B, RAB35, RAB3GAP1, RAB43, RAB5A, RAB5B, RAB5C, RAB6A, RAB7A, RAB8A, RAB9A, RABAC1, RABEP1, RABL3, RABL6, RAC1, RACGAP1, RACK1, RAE1, RAF1, RALA, RALB, RAN,
RANBP1, RANBP17, RANGAP1, RAP1A, RAP1GDS1, RAP2B, RAPGEF4, RASL11A, RB1, RBM12B-AS1, RBM14, RBM22, RBM28, RBM34, RBX1, RCN1, RCN2, RCOR2, RHEB, RHOA, RHOT1, RHOT2, RIF1, RIMS1, RINT1,
RMND1, RNASEH1, RNF20, RPAP3, RPN1, RPS6KA5, RRAS2, RRP12, RSF1, RSU1, RTN3, RUNX1, SACM1L, SAR1A, SCAMP1, SCAMP2, SCAMP3, SCARB2, SCFD1, SCFD2, SCP2, SDF4, SDHA, SEC16A, SEC22B,
SEC23A, SEC31A, SEC61A1, SEC61B, SEL1L, SEPTIN10, SEPTIN11, SEPTIN14, SEPTIN2, SEPTIN7, SEPTIN8, SEPTIN9, SF3A1, SF3B2, SFT2D3, SGK3, SHB, SIGMAR1, SIRT7, SKP1, SLC25A33, SLC25A42, SLC30A9, SLX4, SLX4IP,
SMAD2, SMAD4, SMC1A, SMC2, SMC3, SMC4, SMN2, SMYD3, SNAP23, SNF8, SNPH, SNW1, SNX1, SNX12, SNX13, SNX14, SNX2, SNX3, SNX4, SNX5, SON, SPECC1L, SPTBN1, SRRM2, STAG1,
STAM, STAMBPL1, STARD10, STARD5, STAT1, STAT3, STEAP3, STK4, STOML2, STUB1, STX12, STX16, STX17, STX18, STX3, STX4, STX5, STXBP2, STXBP3, SUGT1, SUN1, SUN2, SWAP70, SYK, SYNJ2BP,
TAGLN2, TAP1, TAP2, TARS2, TBC1D4, TEC, TERF1, TERF2, TFIP11, TFRC, THRAP3, TJP1, TJP2, TLN1, TLN2, TM9SF1, TMED10, TNFAIP8, TOM1, TOMM34, TP53BP2, TPX2, TRAPPC3, TRAPPC4, TRIM24,
TRIM28, TRRAP, TTC27, TTC4, TTC9C, TTF2, TXLNA, TXLNG, UBC, UBR5, UCHL3, UHRF1, ULK3, UNC45A, UNC93B1, UPF1, URGCP, USE1, USH1C, USP19, USP8, USP9X, UTP14A, UTP18, UTP4,
UTP6, VAC14, VAMP3, VAMP7, VAMP8, VAPA, VAPB, VASP, VAV2, VIPAS39, VPS16, VPS18, VPS25, VPS26A, VPS28, VPS29, VPS33A, VPS33B, VPS35, VPS36, VPS37B, VPS4A, VPS4B, VPS51, VTA1,
VTI1A, WASF2, WASHC2A, WASL, WDR33, WDR36, WDR74, WRNIP1, XAB2, XPO4, XPO7, XPOT, YBX2, YBX3, YLPM1, ZFPL1, ZFR, ZFYVE1, ZMYM2, ZNF326, ZW10, ZWILCH, ZWINT
